Organism: Xenopus laevis
Source: Alliance of Genome Resources disease annotations
Evidence codes: IEA electronic annotation

Associated genes (4):
- nefh.L (neurofilament heavy chain L homeolog): marker via orthology, IEA based on NEFH (Hsa)
- nefh.S (neurofilament heavy chain S homeolog): marker via orthology, IEA based on NEFH (Hsa)
- nefl.L (neurofilament light chain L homeolog): marker via orthology, IEA based on NEFL (Hsa)
- nefl.S (neurofilament light chain S homeolog): marker via orthology, IEA based on NEFL (Hsa)

Further genes annotated to more specific terms (18):
- e2f1.S (E2F transcription factor 1 S homeolog)
- mmp9.2.L (matrix metallopeptidase 9 gene 2 L homeolog)
- cd40lg.L (CD40 ligand (TNF superfamily, member 5, hyper-IgM syndrome) L homeolog)
- ace.L (angiotensin I converting enzyme L homeolog)
- mmp9.2.S (matrix metallopeptidase 9 gene 2 S homeolog)
- mmp9.S (matrix metallopeptidase 9 gene 1 S homeolog)
- tyrobp.L (transmembrane immune signaling adaptor TYROBP L homeolog)
- cxcl8a.L (C-X-C motif chemokine ligand 8a gene 1 L homeolog)
- traf3.L (TNF receptor associated factor 3 L homeolog)
- cd40lg.S (CD40 ligand (TNF superfamily, member 5, hyper-IgM syndrome) S homeolog)
- traf3.S (TNF receptor associated factor 3 S homeolog)
- becn1.L (beclin 1, autophagy related L homeolog)
- e2f1.L (E2F transcription factor 1 L homeolog)
- cxcl8a.S (C-X-C motif chemokine ligand 8a gene 1 S homeolog)
- cd40.L (CD40 molecule, TNF receptor superfamily member 5 L homeolog)
- tyrobp.S (transmembrane immune signaling adaptor TYROBP S homeolog)
- cd40.S (CD40 molecule, TNF receptor superfamily member 5 S homeolog)
- rfc1.L (replication factor C subunit 1 L homeolog)

Disease: encephalitis
A brain disease that is characterized as an acute inflammation of the brain with flu-like symptoms.
Identifier: DOID:9588
Synonyms: brain inflammation; Rasmussen's Syndrome; Rasmussen encephalitis; Rasmussen syndrome
Parent terms: is a Inflammation; is a brain disease
Child terms with annotated genes: Infectious Encephalitis (20)
